ciliary transition zone (GO:0035869)
Mus musculus, miEAA, GO Annotations indirect mature

microRNAs (34):
- mmu-miR-1195
- mmu-miR-124-3p
- mmu-miR-140-5p
- mmu-miR-149-5p
- mmu-miR-181a-5p
- mmu-miR-186-5p
- mmu-miR-1930-5p
- mmu-miR-1948-3p
- mmu-miR-1950
- mmu-miR-223-3p
- mmu-miR-24-3p
- mmu-miR-26a-5p
- mmu-miR-3059-5p
- mmu-miR-3064-5p
- mmu-miR-3085-3p
- mmu-miR-3087-3p
- mmu-miR-3089-5p
- mmu-miR-30e-5p
- mmu-miR-324-3p
- mmu-miR-337-3p
- mmu-miR-340-5p
- mmu-miR-3470a
- mmu-miR-362-5p
- mmu-miR-370-3p
- mmu-miR-425-5p
- mmu-miR-448-5p
- mmu-miR-470-5p
- mmu-miR-568
- mmu-miR-686
- mmu-miR-691
- mmu-miR-743a-3p
- mmu-miR-743b-3p
- mmu-miR-876-3p
- mmu-miR-9-5p
